Organism: Homo sapiens
Source: Harmonizome dataset HMDB Metabolites of Enzymes
Set type: metabolite
Association: protein-metabolite associations by manual literature curation
Measurement: association by literature curation

Genes (34):
- LIPE (lipase E, hormone sensitive type)
- CES1 (carboxylesterase 1)
- LIPC (lipase C, hepatic type)
- MOGAT2 (monoacylglycerol O-acyltransferase 2)
- APOE (apolipoprotein E)
- CPT1A (carnitine palmitoyltransferase 1A)
- PNLIPRP1 (pancreatic lipase related protein 1)
- LIPG (lipase G, endothelial type)
- APOC3 (apolipoprotein C3)
- PNPLA3 (patatin like domain 3, 1-acylglycerol-3-phosphate O-acyltransferase)
- CETP (cholesteryl ester transfer protein)
- CPT2 (carnitine palmitoyltransferase 2)
- MOGAT1 (monoacylglycerol O-acyltransferase 1)
- LIPF (lipase F, gastric type)
- APOB (apolipoprotein B)
- APOA5 (apolipoprotein A5)
- LIPA (lipase A, lysosomal acid type)
- LPL (lipoprotein lipase)
- PNLIP (pancreatic lipase)
- MOGAT3 (monoacylglycerol O-acyltransferase 3)
- SLC27A1 (solute carrier family 27 member 1)
- CEL (carboxyl ester lipase)
- DGAT1 (diacylglycerol O-acyltransferase 1)
- DGAT2 (diacylglycerol O-acyltransferase 2)
- CD36 (CD36 molecule (CD36 blood group))
- PNLIPRP2 (pancreatic lipase related protein 2 (gene/pseudogene))
- P4HB (prolyl 4-hydroxylase subunit beta)
- PNPLA4 (patatin like domain 4, phospholipase and triacylglycerol lipase)
- MTTP (microsomal triglyceride transfer protein)
- APOA1 (apolipoprotein A1)
- CPT1B (carnitine palmitoyltransferase 1B)
- MGLL (monoglyceride lipase)
- PLB1 (phospholipase B1)
- APOA4 (apolipoprotein A4)

Set: TG(18:2(9Z,12Z)/22:2(13Z,16Z)/18:3(6Z,9Z,12Z))
Link: http://www.hmdb.ca/metabolites/HMDB52697
